Organism: Arabidopsis thaliana
Source: Plant Cistrome DAP-seq (O'Malley et al. 2016)
Assay: DAP-seq on native, methylated leaf genomic DNA
Peaks: 2592
Target rule: peak summit from 1,000 bp upstream to 200 bp downstream of the gene start

Genes with a peak near their start (1031):
3BETAHSD/D2, AAE14, AAE7, ABCB2, ABCB9, ABCC7, ABCF3, ABCG31, ACBP4, ACI1, ACR11, ACT11, AFH14, AGL26, AGL99, AKINBETA1, AKR2, AKRP, ALF4, ALL1, AMR1, AMT1;3, AN, ANT1, AOX1A,
APC3, APM1, APTX, ARO3, ARP6, ARR6, ASA2, ASL9, At17.1, AT1G01453, AT1G02110, AT1G02330, AT1G02710, AT1G02813, AT1G02965, AT1G03520, AT1G03890, AT1G04140, AT1G04670, AT1G04778, AT1G04930, AT1G04945, AT1G05270, AT1G05380, AT1G05870,
AT1G06002, AT1G06020, AT1G06380, AT1G06960, AT1G07480, AT1G07500, AT1G07795, AT1G08800, AT1G09230, AT1G09730, AT1G10095, AT1G11540, AT1G11572, AT1G11740, AT1G11930, AT1G12064, AT1G12150, AT1G12160, AT1G12630, AT1G13160, AT1G13350, AT1G13820, AT1G13910, AT1G14225, AT1G14670,
AT1G14780, AT1G14890, AT1G15140, AT1G15150, AT1G15230, AT1G15240, AT1G15810, AT1G16445, AT1G18270, AT1G18415, AT1G18440, AT1G18460, AT1G18560, AT1G18680, AT1G19025, AT1G19230, AT1G19240, AT1G19960, AT1G19970, AT1G19980, AT1G20100, AT1G20110, AT1G20410, AT1G20420, AT1G20530,
AT1G21610, AT1G21975, AT1G23030, AT1G23390, AT1G24095, AT1G24310, AT1G24350, AT1G24610, AT1G25360, AT1G25530, AT1G27000, AT1G27050, AT1G27590, AT1G27880, AT1G28140, AT1G28680, AT1G28695, AT1G29290, AT1G29760, AT1G30260, AT1G31410, AT1G31990, AT1G32172, AT1G32420, AT1G33110,
AT1G33290, AT1G33415, AT1G33440, AT1G34150, AT1G34160, AT1G34315, AT1G34630, AT1G36070, AT1G44080, AT1G44224, AT1G45160, AT1G45165, AT1G45170, AT1G45180, AT1G47271, AT1G48280, AT1G49390, AT1G49475, AT1G50290, AT1G50510, AT1G51310, AT1G51570, AT1G51580, AT1G52325, AT1G52415,
AT1G53250, AT1G53550, AT1G54930, AT1G55265, AT1G55390, AT1G55625, AT1G56540, AT1G56612, AT1G56670, AT1G58050, AT1G58235, AT1G61080, AT1G62301, AT1G62422, AT1G62820, AT1G65230, AT1G65950, AT1G66660, AT1G66870, AT1G67700, AT1G67760, AT1G69710, AT1G69900, AT1G70640, AT1G71000,
AT1G71370, AT1G71420, AT1G71530, AT1G71850, AT1G71870, AT1G72530, AT1G72800, AT1G73090, AT1G73110, AT1G73180, AT1G73560, AT1G73570, AT1G73820, AT1G73940, AT1G73970, AT1G74770, AT1G74780, AT1G75000, AT1G75295, AT1G75717, AT1G76510, AT1G76965, AT1G77260, AT1G77270, AT1G77660,
AT1G77680, AT1G78400, AT1G78910, AT1G79870, AT1G80060, AT1G80230, AT1G80831, AT2G01010, AT2G01023, AT2G01480, AT2G01720, AT2G01913, AT2G02061, AT2G04090, AT2G08986, AT2G14846, AT2G15630, AT2G17860, AT2G18400, AT2G18410, AT2G19180, AT2G20250, AT2G20360, AT2G20784, AT2G20930,
AT2G20950, AT2G21090, AT2G21190, AT2G21195, AT2G21480, AT2G21760, AT2G22270, AT2G22340, AT2G22530, AT2G22820, AT2G22821, AT2G23390, AT2G23672, AT2G24410, AT2G25760, AT2G27290, AT2G27660, AT2G28480, AT2G28790, AT2G30220, AT2G30830, AT2G31090, AT2G32000, AT2G32220, AT2G33550,
AT2G33847, AT2G34100, AT2G34530, AT2G34585, AT2G35730, AT2G35920, AT2G35945, AT2G36140, AT2G36145, AT2G36150, AT2G36200, AT2G36950, AT2G37000, AT2G37200, AT2G37310, AT2G37320, AT2G38100, AT2G38365, AT2G38690, AT2G38695, AT2G39260, AT2G39270, AT2G39280, AT2G40760, AT2G40765,
AT2G41120, AT2G41130, AT2G41225, AT2G41760, AT2G42750, AT2G42780, AT2G42920, AT2G43235, AT2G43700, AT2G44040, AT2G44060, AT2G44770, AT2G45460, AT2G45600, AT2G45620, AT2G45860, AT2G45990, AT2G46200, AT2G46290, AT2G46900, AT2G46915, AT2G47830, AT2G47844, AT2G47850, AT2G47895,
AT2G47960, AT2G48030, AT2G48080, AT2G48130, AT3G01210, AT3G01360, AT3G01520, AT3G01620, AT3G01630, AT3G01705, AT3G01940, AT3G02080, AT3G02390, AT3G02645, AT3G02740, AT3G02930, AT3G03270, AT3G03610, AT3G05250, AT3G06040, AT3G06570, AT3G06630, AT3G07025, AT3G07440, AT3G07670,
AT3G08790, AT3G08910, AT3G08920, AT3G08930, AT3G08960, AT3G09060, AT3G09410, AT3G09430, AT3G09480, AT3G09500, AT3G09595, AT3G09980, AT3G10180, AT3G10526, AT3G10680, AT3G11780, AT3G11800, AT3G12100, AT3G12345, AT3G12350, AT3G12502, AT3G12590, AT3G13280, AT3G13440, AT3G13500,
AT3G13700, AT3G14060, AT3G15250, AT3G15251, AT3G15780, AT3G15920, AT3G15930, AT3G17460, AT3G17670, AT3G18230, AT3G18535, AT3G19508, AT3G19630, AT3G19920, AT3G19990, AT3G20430, AT3G21215, AT3G21781, AT3G22230, AT3G22980, AT3G25580, AT3G25715, AT3G25716, AT3G26130, AT3G27330,
AT3G27340, AT3G27416, AT3G27420, AT3G28330, AT3G29330, AT3G29644, AT3G32896, AT3G32905, AT3G41761, AT3G41762, AT3G41979, AT3G44050, AT3G44140, AT3G44400, AT3G44704, AT3G45420, AT3G45880, AT3G46750, AT3G47940, AT3G48120, AT3G48490, AT3G48600, AT3G49630, AT3G49645, AT3G50140,
AT3G50430, AT3G50682, AT3G50790, AT3G50895, AT3G51870, AT3G52260, AT3G52670, AT3G52765, AT3G52860, AT3G53140, AT3G54360, AT3G54363, AT3G54366, AT3G54510, AT3G55680, AT3G55690, AT3G56020, AT3G56200, AT3G57010, AT3G57157, AT3G57280, AT3G57310, AT3G57580, AT3G57590, AT3G58330,
AT3G58440, AT3G58450, AT3G58760, AT3G58980, AT3G59052, AT3G59068, AT3G59300, AT3G59880, AT3G60200, AT3G60270, AT3G60310, AT3G60410, AT3G60480, AT3G60897, AT3G60980, AT3G61420, AT3G61715, AT3G61790, AT3G62000, AT3G62200, AT3G62710, AT3G63360, AT3G63400, AT3G63480, AT3G63510,
AT4G00040, AT4G00500, AT4G00520, AT4G00893, AT4G00895, AT4G01400, AT4G01410, AT4G02370, AT4G02465, AT4G02820, AT4G03460, AT4G07408, AT4G07950, AT4G08580, AT4G08730, AT4G08867, AT4G10950, AT4G11300, AT4G11450, AT4G11870, AT4G12710, AT4G13720, AT4G14100, AT4G15940, AT4G16150,
AT4G16260, AT4G16490, AT4G16710, AT4G17940, AT4G19190, AT4G19970, AT4G21770, AT4G21780, AT4G22530, AT4G22940, AT4G24070, AT4G24805, AT4G25386, AT4G25410, AT4G28005, AT4G28010, AT4G28230, AT4G28380, AT4G28990, AT4G29700, AT4G31250, AT4G31460, AT4G31830, AT4G33100, AT4G33560,
AT4G33910, AT4G34270, AT4G34280, AT4G35655, AT4G36010, AT4G36210, AT4G36520, AT4G36530, AT4G36750, AT4G37280, AT4G37895, AT4G38090, AT4G38092, AT4G38120, AT4G38480, AT4G38810, AT4G38940, AT4G39240, AT4G39795, AT5G01175, AT5G01225, AT5G01320, AT5G01670, AT5G01881, AT5G01910,
AT5G01940, AT5G02640, AT5G02710, AT5G02815, AT5G03660, AT5G03810, AT5G03820, AT5G05240, AT5G05370, AT5G06180, AT5G06210, AT5G06330, AT5G06480, AT5G06750, AT5G06755, AT5G06810, AT5G07040, AT5G07135, AT5G07140, AT5G07570, AT5G07950, AT5G07960, AT5G08010, AT5G08075, AT5G08500,
AT5G10340, AT5G10700, AT5G10710, AT5G10920, AT5G11570, AT5G11730, AT5G11970, AT5G13140, AT5G13340, AT5G13350, AT5G14680, AT5G14690, AT5G15070, AT5G15853, AT5G16230, AT5G16235, AT5G16280, AT5G17070, AT5G17280, AT5G18210, AT5G18661, AT5G19300, AT5G20550, AT5G20670, AT5G20790,
AT5G20890, AT5G21105, AT5G22120, AT5G22620, AT5G22970, AT5G23520, AT5G24000, AT5G24710, AT5G25330, AT5G25800, AT5G26600, AT5G27370, AT5G27980, AT5G35631, AT5G35640, AT5G37050, AT5G38460, AT5G38520, AT5G38820, AT5G39560, AT5G39570, AT5G40855, AT5G40860, AT5G41580, AT5G41940,
AT5G42280, AT5G42635, AT5G43150, AT5G43245, AT5G44230, AT5G44540, AT5G46850, AT5G47660, AT5G48440, AT5G48530, AT5G48710, AT5G49840, AT5G50410, AT5G51140, AT5G51610, AT5G51900, AT5G53440, AT5G54090, AT5G54300, AT5G54560, AT5G54569, AT5G54870, AT5G55060, AT5G55210, AT5G55220,
AT5G55350, AT5G55360, AT5G55505, AT5G55508, AT5G55580, AT5G56670, AT5G56800, AT5G56900, AT5G56910, AT5G56940, AT5G57200, AT5G58740, AT5G58750, AT5G59650, AT5G59970, AT5G60460, AT5G60548, AT5G60700, AT5G60963, AT5G60964, AT5G61610, AT5G62650, AT5G62900, AT5G62930, AT5G63040,
AT5G63550, AT5G63900, AT5G64090, AT5G64160, AT5G64320, AT5G65000, AT5G65005, AT5G65260, AT5G65560, AT5G65570, AT5G65615, AT5G66052, AT5G66060, AT5G66810, AT5G67010, AT5G67020, AT5G67170, AT7SL-1, ATERDJ3A, ATGRIP, ATI1, ATMND1, ATRER1C1, ATS, AVA-P2,
BBX21, BET10, BG1, BGLU43, bHLH39, BIL4, BNS, BPS2, BRM, BSH, BSK1, BUB3.2, BZIP61, CAMS1, CB5-E, CBSX4, CIPK18, CIPK9, CLC-E, CLE13, CLE14, CLPB3, CLPP6, CLT2, CNGC18,
CNGC9, COAD, COL2, COS1, CPD, CPSF73-II, CRR41, CRR6, CRT3, CSI1, CSLD1, CSLG3, CXIP4, CYP71B21, CYP79C2, CYP86C4, CYSB, DAR4, DEG11, DEG2, DGK7, DHAR3, DIN11, DMR6, E1 ALPHA,
E2F3, EDA4, EIF4B1, ELF7, EMB1241, EMB1789, emb1796, EMB1873, EMB2788, EMB3129, EMB3143, ENODL15, EPS1, ERF38, FEI1, FHIT, FIS1B, FKD1, FOLT1, FRS6, FTM1, FTRA1, FUS9, FUT13, GAD2,
GAF1, GAMMA-TIP, GAMMA-VPE, GATL2, GAUT3, GC2, GEK1, GGPS4, GGPS6, GH9B6, GLIP6, GLP7, GLT1, GMII, GPP1, GRIK2, GRP20, GRX4, GS1, GSA2, GSK1, GSL1, GSTF6, GT18, GulLO3,
HA5, HBP5, HDA08, HDA6, HDH, HDT4, HIT1, HKL3, HP6, HPL1, HTB2, HVA22H, HVA22K, IAR4, ILP1, IMD2, IPK2BETA, IRX3, KAT3, LBA1, LBD11, LBD20, LCBK2, LCR4, LCV3,
LEJ2, LFR, LHB1B1, LHCB2.2, LP1, LSP1, LST8-1, LTP, LUL2, MAB1, MAN1, MAP2A, MBD4, MBD6, MBF1C, MBP2, MED22B, MEE48, MEF19, MES5, MGT4, MIRO2, MKK5, MKS1, ML1,
mMDH1, MORF4, MOS11, MPL1, MPPBETA, MRPL11, MS5, mSFC1, MSH4, MSH7, MT1B, MTM2, MUR3, MYB11, MYB120, MYB42, MYC3, NAC102, NAGS2, NAP7, NDL1, NET3C, NF-YC7, NHX5, NHX6,
NIR1, NPQ4, NRAMP1, NRT1.1, NS1, NTRA, NUDT16, NUDT2, NUDT7, NUDX27, OFP12, OGG1, ORG1, OS9, OTP43, OVA5, OVA6, OVA9, P4H2, PAB2, PAD1, PAD2, PAI1, PAO3, PAP15,
PAP23, PCN, PDE312, PDIL5-1, PDV1, PDX2, PERK14, PFN2, PGM, PGR3, PHB4, PIN6, PIP1;5, PIP1A, PIPK10, PIPK11, PKP-ALPHA, PKS2, PLC1, Plsp2A, PME3, PMT5, PMT6, PNM1, POLD4,
Pol{lambda}, PP2-A1, PP2-B11, PPAN, PPCK1, PRA1.B3, PRA1.F4, PREP2, PRF1, PRF3, PRP39, PRR7, PSAE-1, PSAE-2, PSAH-1, PSBP-2, PSD1, PSK2, PTAC13, PTP1, PTR6, PUM3, PUM4, PYL13, PYRB,
QSOX2, RABH1c, RAD51C, RAD52-1, RAE1, RAPTOR1, RBL10, RCAR1, RD20, RDUF2, RECQL2, RGF6, RIC3, RIC7, RIE1, RMI1, ROC1, ROPGEF12, ROPGEF3, RPB5E, RPL3B, RPS2, RS31a, RTL2, RUS1,
RVE8, SAC3B, SAHH2, SAR1, SAR3, SARA1A, SD3, SDH1-2, SDH8, SDP6, SDR5, SEC15B, SEF, SFC, SGT, SHV3, SIGF, SIP4, SIRB, SK20, SKIP5, SLG1, SLY2, SMT3, SNRK2.4,
SOS5, SPPL5, STE1, STN8, STR16, SUS2, SUVH2, SUVR4, SWC2, SWI3C, SYNC1, SYNC3, SYP132, TEM1, TH1, Tic20-I, TIC21, TIM44-1, TIM9, TLP2, TLP7, TLP8, TMM, TMN1, TMN7,
TOC75-III, TOP1BETA, TOP3A, TPPI, TPR1, TRFL9, TRM25, TRS120, TRXF1, TT5, U6-1, UBP7, UCC3, UDG4, UGT85A2, UMAMIT43-psi, UMAMIT45, UMAMIT47, VIP1, VPS35C, WDR5b, WEE1, WIN1, WRKY48, WRKY9,
WUS, XT1, XXT4, XYL4, YCF37, ZFP10

Regulon: RAP211 binding targets
Family: AP2EREBP
GEO sample: GSM1925127
